Organism: Aspergillus nidulans FGSC A4
Source: Gene Ontology annotations
Aspect: cellular component
Evidence codes: IBA biological aspect of ancestor; IEA electronic annotation

Genes annotated directly (4):
- ANIA_02056 (CCDC47 family protein): part of, IBA
- ANIA_07143: part of, IEA
- AN10778: part of, IEA
- ANIA_04616 (protein ssz1): part of, IEA

Further genes annotated to more specific terms (9):
- ANIA_00381 (chaperonin-containing T-complex subunit CCT2)
- ANIA_02918 (chaperonin-containing T-complex subunit CCT4)
- ANIA_02149 (chaperonin-containing T-complex alpha subunit TCP1)
- ANIA_05713 (chaperonin-containing T-complex subunit CCT7)
- ANIA_01904 (chaperonin-containing T-complex subunit CCT5)
- ANIA_03134 (chaperonin-containing T-complex subunit CCT3)
- ANIA_01851 (chaperonin-containing T-complex subunit CCT8)
- ANIA_03070 (chaperonin-containing T-complex subunit CCT6)
- ANIA_02051 (Hsp90 co-chaperone cdc37)

GO term: protein folding chaperone complex
A protein complex required for the non-covalent folding or unfolding, maturation, stabilization or assembly or disassembly of macromolecular structures. Usually active during or immediately after completion of translation. Many chaperone complexes contain heat shock proteins.
Identifier: GO:0101031
Parent terms: is a intracellular protein-containing complex
Child terms with annotated genes: chaperonin-containing T-complex (8); HSP90-CDC37 chaperone complex (1)
